Transcription factor: LTF (lactotransferrin)
Species: Homo sapiens
Database: ChEA3 tissue library, urinary
Content: genes co-expressed with the factor in samples of this tissue

Co-expressed genes (300):
IGHM, IGKC, HLA-DRA, FYB1, PIGR, WFDC2, SERPING1, IGLV3-22, PLAAT4, GPRASP3P1, RP11-686D22.10, HLA-DOA, VSIG4, IGHV1-68, MS4A4A, IGLV8-61, SECTM1, NCF1C, IGHJ4, IGHV3-23, HLA-DRB1, IGHV4-34, HLA-DPA1, IGKV3-15, RNASE1,
CD74, IGKV3-7, GBP5, HLA-DPB1, ERVW-2, XBP1, CD4, OR10X1, IGHV1-17, IGHG4, IGKV3D-15, SLAMF6, IGHV1-67, HIVEP3, HLA-DRB3, MS4A7, CFB, HLA-DMA, IGKJ5, IFITM2, IGLC2, IGHJ3P, IGHG3, CH17-224D4.2, EVI2B,
IGLC1, C1QB, IGLV6-57, C1QA, RP11-42L13.2, GIMAP5, IGKJ3, C1QC, PROM1, RP11-162O12.1, BTN3A1, CXCR2P1, RP11-486B10.4, WAS, HCLS1, CTD-2269E23.3, HLA-DQB1, AC007347.1, IGKV1-12, IGHA1, HLA-DRB4, ACKR1, C2, LAX1, TRBV14,
TRBV3-1, AC008914.1, RP11-302F12.1, IGHV7-34-1, RETREG1, IGHV7-40, TENT5C, NAPSB, CXCL16, ARHGAP30, IFITM3, TPSB2, CFI, IGFLR1, TRAC, RGS1, STAT3, SLC34A2, AC008759.1, MMP7, BLNK, IGHV4-28, NCF4, C7, MS4A6A,
UNC5CL, GZMA, EIF1P3, FCRL6, CH17-262H11.1, RNASE6, TPSAB1, DEPTOR, SIGLEC7, F13A1, RP11-12M9.3, IFNG, CD37, AC005786.3, CD2, CD163, GMFG, CTB-159G17.3, MTND6P4, SIRPG, DERL3, COX7CP1, GGTA1P, IGHJ5, RP11-563H6.1,
HCST, GZMK, A2M, ADA2, CTSS, RP5-1174J21.1, SIT1, CD8A, MTND1P23, RP11-79J24.1, FPR3, IGHV1-18, TYROBP, TNFRSF17, MTND6P3, SLCO2B1, XCL2, RP11-328L11.1, SPP1, MGP, UBD, CPNE5, CXCL13, CD8B, GPSM3,
IGLJ1, TRBC2, FAM30B, HLA-E, SLA, AP001052.1, HLA-DMB, RP11-655G22.2, CTD-2320J21.1, RP11-174N3.4, HAVCR2, CD3D, MTND4P24, MTND4LP1, RPL7P2, AC008065.1, RP5-1052M9.1, RP11-67P15.1, RPL34P34, RPS23P8, FGFBP2, MTND4P13, MTCO2P2, HMGB1P22, AC073657.1,
RP11-24C14.1, CXCR3, PTK2B, CST3, TRAV8-4, RP11-40C6.2, CDK2AP2, IGHGP, KLRF1, IGHV1OR15-4, RP11-361C13.1, RP1-164L12.1, RPL35AP4, PPIAL4E, CCL4, TIGIT, EOMES, SLC15A3, AC092933.3, FCGR1A, TNFSF13, ISCU, LITAF, TNFSF10, GZMH,
FOLR2, RP11-277P12.6, CD79A, CCL4L2, CARINH, MTCO1P3, RP11-234N17.1, IRF4, RPL32P14, AL645728.1, CSF1R, IGLC7, CAPN12, LTB, C3AR1, BTF3P14, RPS20P14, CD247, CTD-2528L19.3, IFI30, TSPAN1, CYCSP45, AF277315.13, BTN3A3, CCR5,
PARVG, CMTM7, MT-ATP8, CD300A, RP11-36C20.1, RPL41P2, CXCR4, RP11-335E8.1, ZBP1, GIMAP7, PIM2, MTND1P11, IGLV1-41, IGLV3-1, TAGAP, BTN3A2, TRGC2, PTAFR, CALHM6, VWA5A, KLRK1, RP5-1099D15.1, IGHJ6, TIMM8BP2, FCGR1BP,
FAM20A, AC092066.6, ROBO2P1, CD3E, AC012671.2, CRTAM, TRBC1, IRF8, PRF1, AC019084.7, RP11-478C6.4, GGT5, ALOX5AP, RP11-94P11.3, RP11-425L10.1, CD38, IL2RG, CTA-276O3.4, REG1A, SLAMF8, IGHG1, BTF3P11, CLEC4A, CTSW, AC069513.1,
RP11-692N5.2, RP11-419C19.3, OR6P1, ADCYAP1, YPEL2, FNIP2, MGC2752, PAPLN, NKG7, ARL2BPP6, RGS13, FCER1G, C1R, HLA-DQA2, RPL7P9, IGHD, RTN3P1, CCL8, CD52, SELPLG, CLEC10A, PSMB9, IGLV2-14, CREBRF, CD48
